ER lumen protein retrieval receptor activity
Macaca mulatta, Gene Ontology annotations

Binding to an endoplasmic reticulum (ER) retention sequence, a short stretch of amino acids found in a protein that acts as a signal to retain the protein within the ER.

Identifier: GO:0046923
Synonyms: endoplasmic reticulum retention sequence binding
Parent terms: is a signal sequence receptor activity
Aspect: molecular function
Evidence codes: IBA biological aspect of ancestor; IEA electronic annotation

Genes annotated directly (4):
- CEMIP (cell migration inducing hyaluronidase 1): enables, IEA
- KDELR1 (KDEL endoplasmic reticulum protein retention receptor 1): enables, IEA
- KDELR2 (KDEL endoplasmic reticulum protein retention receptor 2): enables, IEA; IBA
- KDELR3 (KDEL endoplasmic reticulum protein retention receptor 3): enables, IEA; IBA
